Mazapertine
Homo sapiens, DSigDB

Evidence: Therapeutic Target Database

Inhibitor (9):
ADRA1A, ADRA1B, ADRA1D, ADRA2A, ADRA2B, ADRA2C, DRD3, HTR1A, HTR2A
